# ADP-sugar pyrophosphatase activity

Organism: Escherichia coli K-12
Source: Gene Ontology annotations
Aspect: molecular function
Evidence codes: IBA biological aspect of ancestor; IDA direct assay

Catalysis of the reaction: ADP-sugar + H2O = AMP + alpha-D-aldose 1-phosphate.

Genes annotated directly (2):
- nudE (ADP-sugar diphosphatase NudE): enables, IDA PMID:9452430; IBA
- nudF (ADP-sugar pyrophosphatase): enables, IDA PMID:11416161; IBA

Identifier: GO:0019144
Synonyms: ADP-sugar diphosphatase activity
Parent terms: is a pyrophosphatase activity
